cyclosporin A
Homo sapiens, Probes & Drugs

Targets (8):
- SLCO1B3 (solute carrier organic anion transporter family member 1B3): biochemical pActivity 6.4
- ABCB11 (ATP binding cassette subfamily B member 11): biochemical pActivity 6.34
- SLCO1B1 (solute carrier organic anion transporter family member 1B1): biochemical pActivity 6.07
- ABCB1 (ATP binding cassette subfamily B member 1): biochemical pActivity 6.14
- PPIB (peptidylprolyl isomerase B): biochemical pActivity 7.88
- ABCC2 (ATP binding cassette subfamily C member 2): biochemical pActivity 5.45
- PPP3CC (protein phosphatase 3 catalytic subunit gamma): biochemical pActivity 6.68
- PPIA (peptidylprolyl isomerase A): biochemical pActivity 8.0
